HBE1 (Homo sapiens): relations recorded in curated interaction databases

HBE1 interacts with ATF1 (BIND) [PMID 15806162]; ATF2 (BIND) [PMID 15546613]; BCL3 (BIND) [PMID 15829968]; BIRC2 (IntAct/BioGRID) [PMID 30561431]; BTRC (BioGRID) [PMID 36199071]; CHUK (BIND) [PMID 15494311, 15808510]; CREB1 (BIND) [PMID 15806162]; CREBBP (BIND) [PMID 15808510]; CTNNB1 (BIND) [PMID 15592430, 15829968]; E2F1 (BIND) [PMID 11799067, 15574337]; E2F2 (BIND) [PMID 15574337]; E2F3 (BIND) [PMID 15574337]; E2F4 (BIND) [PMID 11799067, 15525513, 15782160]; ELK1 (BIND) [PMID 15806162]; EP300 (BIND) [PMID 15494311]; ERBB2 (BIND) [PMID 15380516]; ERBB3 (IntAct/BioGRID) [PMID 24189400, 31585087]; ERCC3 (BIND) [PMID 15893730]; ESR1 (BIND) [PMID 15808510]; ESX1 (BIND) [PMID 15897875]; F2 (BIND); GTF2B (BIND) [PMID 15897875]; H3-4 (BIND) [PMID 15494311]; HBA1 (IntAct/BioGRID/HPRD) [PMID 9665850, 11159543, 32296183]; HBA2 (IntAct/BioGRID/HPRD) [PMID 9665850, 11159543, 32296183].
HBE1 interacts with HBB (BioGRID) [PMID 33961781]; HBG1 (BioGRID) [PMID 33961781]; HBQ1 (IntAct/BioGRID) [PMID 32296183]; HBZ (IntAct/BioGRID) [PMID 11159543, 32296183]; HDAC3 (BIND) [PMID 15494311, 15829968]; IFI35 (BIND) [PMID 15380516]; IKBKB (BIND) [PMID 15494311]; ITGA4 (BioGRID) [PMID 22623428]; JUN (BIND) [PMID 15546613, 15806162]; KAT5 (BIND) [PMID 15829968]; KLF2 (BIND) [PMID 15735666]; MACROD1 (IntAct/BioGRID) [PMID 28514442]; MAP3K1 (BIND) [PMID 15829968]; MAPK14 (IntAct) [PMID 11238443]; MBD1 (BIND) [PMID 14633992]; MBD2 (BIND) [PMID 14633992]; MBD3 (BIND) [PMID 14633992]; MECP2 (BIND) [PMID 14633992]; MED1 (BIND) [PMID 15989967]; MYC (BIND) [PMID 15856024]; MYCN (BIND) [PMID 15660126]; NCOA3 (BIND) [PMID 15808510]; NCOR1 (BIND) [PMID 15829968]; NCOR2 (BIND) [PMID 15494311]; NFKB1 (BIND) [PMID 15494311, 15829968].
HBE1 interacts with ORC2 (BIND) [PMID 15910003]; PIAS2 (BIND) [PMID 15580267]; POLR2A (BIND) [PMID 15565158, 15808510, 15829968, 15899964]; RB1 (BIND) [PMID 15716956]; RBL2 (BIND) [PMID 15525513]; RELA (BIND) [PMID 15494311, 15652748, 15660126]; RUVBL1 (BIND) [PMID 15829968]; RUVBL2 (BIND) [PMID 15829968]; SERPINB13 (BIND) [PMID 15829968]; SP1 (BIND) [PMID 11988536]; SRF (BIND) [PMID 15806162]; TAB2 (BIND) [PMID 15829968]; TAF1 (BIND) [PMID 15899964, 15988478]; TTC19 (BioGRID) [PMID 33961781]; UBE2D1 (BIND) [PMID 15494311]; VCAM1 (IntAct/BioGRID) [PMID 19738201, 22623428]; XRCC5 (BIND) [PMID 15910003]; YWHAE (BIND) [PMID 15494311]; ZBTB17 (BIND) [PMID 15856024]; ZBTB33 (BIND) [PMID 15543138].
HBE1 is affected by heme (IntAct) [PMID 7543751, 9665850, 11159543, 14681455, 19740759].
HBE1 is in a complex with HBA1 (IntAct) [PMID 7543751, 9665850, 11159543, 14681455, 19740759]; HBA2 (IntAct) [PMID 7543751, 9665850, 11159543, 14681455, 19740759]; HBZ (IntAct) [PMID 7543751, 9665850, 11159543, 14681455, 19740759].